Organism: Homo sapiens
Source: Enrichr library TRANSFAC and JASPAR PWMs
Set type: genes with a predicted binding motif of a transcription factor near the promoter
Resource: http://jaspar.genereg.net/html/DOWNLOAD/

Genes (1447):
RBM43, H4C16, APOD, C20orf202, GK5, CENPE, ATP5PF, CD69, THNSL1, ATP1A1, CSF1, RFPL1, NOL11, RANBP3L, DPPA2, MAP3K19, TNNI3K, TECRL, PIBF1, ZMPSTE24, TBC1D14, MAML3, GMFB, PMCH, CASP10,
NUTM2G, GHDC, PINK1, PKD2L2, VPS33B, C5orf58, FXYD2, ZNF365, COPS7A, C4BPB, HUS1, IL17RD, RNF125, ZBED8, TMOD1, AMIGO2, CENPP, PRKG2, TMED9, LINC03124, NOCT, WBP1, GAB2, GATA1, KCNH5,
LRRTM3, DYRK1A, RNF128, TMEM106B, PGGT1B, PLAAT2, OXR1, EEF1E1, DNAJC13, PDE6H, RIOX2, ZNF343, CCT8, SH3RF2, KCTD13, PIGA, COMMD2, TCEAL4, CD86, TSHB, LIPM, TRPM3, KCNK2, SPAG17, ZFP69,
KRT2, ADAR, MCM9, PPP1CC, MAGEB10, NTNG1, CCR2, ABCA4, ZNF548, PLPP5, ADH6, MITD1, B3GALT1, CCDC81, TNFAIP6, MRPS27, LIMS3, ZRANB2, AOPEP, PTPRO, LRCH2, LOC730755, AMMECR1, MMP1, RASSF10,
ALKBH3, RAB1A, SIX1, HMGCS2, FOXJ2, ARHGAP19, ZBTB20, INPP1, SERPINI2, KCTD12, STARD9, ISL1, ADAM28, FOXM1, OR56B1, IFNA13, RPS27A, RTCA, TUBA1A, OTX2, ZNF841, IL1RAP, OR52N5, CHURC1-FNTB, SHOC1,
C10orf90, BTF3, CD200R1, CSRP3, CREM, VCX3A, PARP8, HNRNPH2, C10orf53, FSCB, CYP7A1, RB1, BLOC1S4, WDR7, TMEM106C, TSTD1, ZBTB9, PIN4, GCNT7, TAS2R9, BMP6, IGIP, ASF1A, CHD8, C6orf52,
BTLA, UGT1A1, CIMIP4, VCX3B, CCDC14, PUS10, LYRM9, ADH1B, FBXW10B, KRT26, GSTO1, CPLX4, PLA2G7, PPP2R3A, MMP3, CLTRN, CISH, BCL2L15, CPED1, GYS2, TCN1, PPA1, CLDN10, GCG, ABCA8,
GZMH, LY9, SST, DMRTA1, GSDMB, ARPC5L, CAMK2D, FUT8, PDZRN4, SUPT4H1, LRRC28, CYSLTR2, ETNPPL, AADAC, ASB10, CRIPTO, CASP8, EPCIP, AOAH, POF1B, TGIF2LX, GBX2, DHRS9, VBP1, OPRK1,
BATF, HEATR5A, SPRR2D, SULT1C4, MORC4, TIMP1, UGT2B7, RC3H1, CARD16, GNAI1, C6orf163, F2RL2, JAML, TASL, DDX17, NR4A3, TNFSF13, MRGPRX2, SPRR2A, UMPS, DONSON, ITSN1, ACSF3, ETV3, FAM151B,
ICA1, HDAC9, P2RX3, YIPF7, NEK1, PPM1A, EYS, DCTN5, WNT16, ACKR2, P4HA1, ZMYM3, AFF3, RGS5, ITM2B, SESN1, PBOV1, GALK2, OXNAD1, RBBP4, KRIT1, MB, CYSLTR1, DOK1, TMC8,
SEPTIN8, MS4A1, NCALD, UCK2, CHAF1B, PRRT1, SHROOM3, LRRIQ1, GABRA2, TTC23, DSG4, PEX14, ABI1, PREPL, NMUR2, CCDC102B, CDH18, NAP1L3, GEMIN8, VTA1, XRCC4, EEIG2, IKZF4, ANKS1B, FGB,
MOB4, GPRC6A, WDR35, TRAPPC5, H1-6, CYTH4, TRIM22, PHGR1, LHFPL2, RERE, SRPRB, KIR2DL1, ATP6V1E1, SLC6A13, NCF2, NTS, GAK, SZRD1, CMKLR2, PGLYRP3, PLCL1, REPS1, GPRASP3, SPAG11B, PTPRC,
CLDN12, EPB42, PSME4, TRMO, KRT20, CLEC1B, TEX264, ARHGAP28, CHURC1, VAMP1, GSR, SRY, ZMAT4, SOX17, CREB5, CACTIN, VIPR2, FAM216B, SEMA3E, SAMD3, GADL1, LRRC66, NRG3, ASRGL1, KRTAP1-1,
RTCB, PTCHD3, ZC3H8, NEK9, FERMT1, AKAP19, CDC73, FEM1C, BRIX1, PAMR1, RAB21, KIR3DL2, PDE4D, CCDC43, SACK1A, CBLIF, BEX4, CCL23, INPP5B, ABCG5, CRYGC, USP20, ASZ1, MEPE, RPLP1,
H1-3, SI, ADIPOR2, APOH, NKX3-2, CSRNP3, SDHAF4, DBR1, CD6, ZC3H12B, MBNL3, MCM8, SLAIN1, FBXO11, PLA1A, CD207, MS4A14, LATS1, TXNRD3, SLC26A4, SLC5A12, ALMS1, HSD11B1, CKMT1A, COPS6,
ATP5MC3, PAK3, LGALS2, CD163L1, WWP2, BUB3, MSANTD4, ABCG8, CEP83, AKT3, CNGB3, KIR2DL2, IL36RN, RBM12B, LRRK2, MAPK10, NEUROD6, ZSCAN12, ALDOB, YAE1, ECE1, ASPH, IGFL2, TLK1, BPIFA1,
IDH1, NHSL1, AADAT, BUD13, FAM161A, DECR1, KCNAB1, KIR2DS5, P3H2, NCKAP1L, KLF6, RUNX1T1, ZDHHC1, DCTN1, C6, P2RY13, PNPLA4, H3C7, NGLY1, KCNMB3, N4BP1, LIMCH1, KDM4C, PCDHAC2, PBLD,
RSPH9, CUL1, HNMT, C19orf18, TAX1BP1, CDY2B, ZC3H15, AADACL2, RBMS3, VIT, MITF, CA10, WARS2, SLC6A17, HYLS1, RIBC1, CFHR4, CCP110, ACTR3, TMOD3, CALCR, LYSMD4, EFCAB7, PSAPL1, ENSA,
APBB2, CDK17, MPDZ, NENF, PDE7A, OSCAR, MLIP, PRAME, TSC22D1, RORA, MPP1, SCNN1A, DLG3, API5, RBFOX2, CT83, CD40LG, TMCC2, LAMTOR3, TMEM260, SIN3A, ACACA, UTY, TOMM5, GPR18,
RO60, DSTYK, CASP14, DDX20, ABCA5, KLHL31, TRAM1L1, DPF1, TFEC, MTFR1, PAM, PZP, PLS1, OR10W1, COX16, ZBBX, SLPI, OR10A4, GKAP1, AFG1L, GPRIN1, ZNF175, SLC22A10, GCNT2, OR2S2,
SEMA5B, IFNA21, FETUB, SEPSECS, GALM, CYP4F11, ABAT, FCF1, PLN, KLRC2, CA12, ZEB1, SOX6, MRPL11, ZNF529, PHLDA1, COL15A1, OR2B3, SLC35A1, KRTAP10-4, DHX29, RNF180, MYCBP2, SH3D19, FGFR1OP2,
CCDC191, BHMT2, BDNF, CLDN11, RGS1, UTP25, UBE2D3, LGALS3, PIP4P2, RGS4, C2orf69, BBX, MBNL2, CYLC2, LRRC7, SCHIP1, PNLIPRP3, EGF, ST6GALNAC5, VRTN, MDFIC, ACADL, PRH1, ATP6V1G3, REN,
GORAB, EFCAB3, FBXO8, RPL15, PLAAT4, FBH1, BLTP2, RALA, NDUFC2-KCTD14, DCP2, ZNF780B, EXT1, EPHA6, EED, COL6A5, KIR2DL4, CHL1, NAA20, ANKRD34B, ARF6, TP53RK, LPAR6, ZNF486, ATF6, ZNF707,
FDX1, RIOK3, SYNJ2BP-COX16, KRT222, PCDHA6, SUCO, KIR2DS2, EME1, TRAFD1, OR52L1, ADORA1, ACVR1B, FBXW7, GGA2, MEF2C, CLOCK, HEATR5B, FCSK, DCAF13, ITGB3, PNLIP, FCRL2, SPDL1, NMRK1, DIAPH3,
HMGB1, KCNC2, HFE, HBS1L, TTLL4, ESRRB, ARL14, SLC36A2, GOLM2, IGBP1, OR10J1, DTHD1, SEL1L, HSF4, ALDH1A2, SIAE, HLA-B, SORBS2, LRRC23, PPBP, HERC2, RTL5, MINPP1, TRABD2A, SMAP2,
DNAJB4, ACAD10, CYP2U1, KRTAP10-11, ACOT12, NBAS, MICAL3, NABP2, KRTAP9-8, RPAP2, SLITRK2, ATP12A, CDY1, ALPK2, POU1F1, MS4A6E, ARB2A, BRAP, HAPLN2, EMC9, OR52A4P, ANKRD53, GNA12, CDK7, ATP2B1,
ABHD10, DDX52, THAP7, MBP, SRD5A3, FBXW10, UGT2B4, CUTC, PPP1R12A, LGR4, OPRPN, TRIM15, LINC01465, HHAT, TSPYL5, ASB12, RAB37, IFT43, UPK1B, SLC38A4, IPO11, NUTM2F, KLRF1, SND1, RYR1,
ATP6V1C2, ZNF391, DUSP19, MSS51, OSGIN1, RNF113B, AFDN, DYNC1LI2, PTCD2, ZNF100, HPX, TAF15, LRTOMT, ATL1, GPATCH2L, IFT27, NKAPD1, CDY2A, USP16, NAV2, FGG, LOC100130890, TADA1, NPAT, CETP,
NSUN5, IFI27L2, FERD3L, MYBL1, OR2AG1, FKTN, CHST3, C11orf42, OCIAD1, KIAA0319, KLRC3, MRE11, CXCL11, B3GNT5, FAM229B, MS4A2, KCNH7, PCDHB7, PPT2, SLC2A2, GDE1, GPATCH2, ARL6, LRGUK, MGAT4C,
NHP2, ARFIP1, LTV1, FUS, CDH16, GALNT14, MGST1, PDP1, FCGR3A, RNF217, NR5A2, CRISP1, AMBN, ARID5B, EPS15, OGN, PDE11A, PRMT9, DLGAP1, EDN3, TEAD4, C7, SCYL1, SDR16C5, MEF2A,
MFHAS1, DNAJC25, SLC17A6, NEDD1, HSF2, PPIAL4G, RWDD3, ABCA13, CGA, RNF41, KIFAP3, WIPI1, CLCN5, QPCTL, SESN3, CASP1, ICE1, GABRB3, MOGS, OR9Q2, NAF1, ETHE1, PRSS1, NEMP2, TNFSF10,
FAM114A2, ZNF438, ELF1, COL5A2, MTRF1L, MTRNR2L9, PLCXD3, TMEM245, HYKK, AWAT1, NXPE1, ZSCAN26, AGXT, TMEM74, RASGRP3, KIF5C, CCDC77, ZNF875, HMGN3, GOSR1, ANXA10, PIR, DMAP1, ERC1, THRSP,
SLC8A1, RHAG, SPATA7, NDUFA3, XIRP2, ENTPD4, DHX35, AGTPBP1, ADAT2, CLEC12B, IARS1, TAFA2, ANKRD13C-DT, ZNF442, GJA9, COL19A1, ETV1, ACTRT1, AGBL2, DTNA, CLDN18, KIR2DS1, THEMIS, PRSS58, C2orf81,
CLASP1, KLHL13, ANKEF1, LDLRAD3, FHL5, NET1, C2CD5, TARP, MAP1B, KGD4, ELOC, BCAT1, VSTM2A, LPAR4, TRIM21, TCOF1, ANXA13, TAS2R38, MAP9, STIM2, CCL1, DAZ4, CD200R1L, NOL4, CAPSL,
SAMSN1, FAM111A, GPR19, A1CF, MYBPHL, SULT2A1, STARD13, VWA5A, EMB, ABHD17B, NIPSNAP3A, NUDT13, NFASC, SMARCC2, SPMIP2, C1orf198, KRTAP3-3, HOXD1, SGMS2, PPP1R3A, NUDT17, TAF1L, DERL1, KRT3, MID1,
LPCAT2, HPGDS, CENPW, HSPB3, RCBTB2, BLTP1, CCSER1, RBP3, GC, PELO, AREG, NDUFC2, TKTL2, ALDH1A1, GKN1, MDC1, HS3ST5, TNFSF4, FMO1, CCDC15, RPS19, HLA-DPA1, HUS1B, AP1G2, RAB29,
DDX60L, NCOA1, ZMYND11, NFE2L2, PRDM10, FAM177B, SFRP5, ABCB5, CDH9, P2RX6, HRH4, CCDC50, CTNNA3, HTRA4, GIP, FOXO1, KIAA0408, ARSL, ATIC, CHRNA5, PGR, ZBTB37, TNFSF9, RNF148, SUN3,
VIRMA, SPINK4, DCAF8, SPTLC3, UQCRFS1, ZNF813, GALNT2, FAT3, PREX2, MAGEB16, AMPD2, RSBN1, FMOD, ECI2, SLC26A8, CEP63, MYO1E, DMD, ZNF395, OBSL1, RASSF6, AASS, DCN, HARS1, CACYBP,
OGG1, SNX1, CARD17P, DCAF8L2, DUSP3, SEC23B, SUPT20H, ZC4H2, TMED10, ZC2HC1B, SH2D4B, TF, PPP1R17, FDCSP, HIPK1, MED1, SLC24A2, GBP4, ANO4, METTL14, GOLGB1, PGAP4, SPAM1, TRIM9, VIP,
CD53, FABP6, UBA3, SIPA1L2, ZNF22-AS1, PSMD7, SLC25A4, CNR2, OR52D1, ZNF347, KDM8, SPI1, CDKN2AIP, FIG4, SNPH, PIGY, PTPRB, PGBD1, PLCL2, PRPS1, JMJD1C, OVGP1, RRS1, SUGT1, DAAM1,
CRIP1, CD3E, DNAJC25-GNG10, DDR1, ZNF75D, TBCA, MORF4L2, CLEC2A, TDRD5, STATH, HSD17B13, KRTAP2-1, RIPPLY2, AHR, NSMCE4A, LAPTM4A, HBG2, GTF2E1, ST3GAL6, RMI2, PRSS16, NRAS, ATP11C, ZNF16, DDX28,
PSEN2, DYNLT5, SHPRH, HERC4, CS, DENND1B, LRRC8D, YTHDC2, SCAPER, CXCL8, TMEM233, NRG4, SEM1, SMYD3, APPL2, TAF5L, FLG, PDSS2, IL17RE, IL7, GUCA1C, PRL, VPS29, EPHB6, CLTC,
AGTR1, HPS3, PSMG4, ZCCHC13, HINT1, PDE4DIP, PTGFR, EIF4E3, ZNF599, MROH2B, TTLL1, TRIM29, PCOTH, MKRN3, ARSK, LRRC10, PLAA, EDAR, ANK2, TMEM212, AS3MT, TAFA1, ZNF280B, PHF11, DNAJC3,
TRPC4, CTSS, PRPS2, HAGH, CASZ1, GABPB2, ANKRD34C, ZNF814, SENP5, DNAI3, PYROXD1, IL18, TCTN2, UTP15, LRRN4, NME5, SDC2, SPAG11A, VAMP7, SOX30, RTN1, CSF3R, DICER1, ANTXR2, TMCO5A,
GPX6, PIM2, RAB40A, HTR7, LARS2, UXT, ASTN1, ZNF197, ANP32A, REG1A, ZNF341, RPL6, DHX36, SLC6A14, KRTAP9-4, PWWP3B, RSL24D1, KDM4D, TJP2, DIS3, SSR3, GNB4, TRIM32, CPSF6, CTBS,
TEX10, FABP2, RSPH4A, ACER1, PLAUR, MKRN1, SCG5, KRTAP25-1, SLC36A4, ARL13B, LMCD1, TM9SF4, SRPK2, EHBP1L1, EQTN, LAMP5, PLBD1, VNN2, ERCC6L2, GPR65, ZNF780A, CMTM1, UQCRQ, MRTO4, RESF1,
TMEM229A, DCT, OR51M1, ASB14, OR51E2, MGP, CCDC89, ZNF676, PLXNA4, SERF1A, AZI2, FCRL4, SPACA5, VCX2, PVRIG, GAS1, AHSP, FGA, STX7, BIRC8, PCNX2, GP6, CALHM6, ELF2, TERB2,
TTLL5, STS, SLC35A3, AFF2, CHD9, ARHGAP42, KCNK3, PDK1, FAM187B, MAP2, SNX18, SPATA9, HSD17B3, CLIC5, OR12D2, MROH9, LGALS14, TTC39B, ASB15, PCYT1B, COL4A4, OTULINL, OGDHL, LIMS2, FCER1A,
GRHPR, CFHR3, SERPINB7, TEX12, TRAPPC8, RHOB, CFAP91, PIH1D2, HS2ST1, RBMXL3, ATP5MG, IDI1, CCDC172, PTCH2, SIPA1L1, ANKRD22, TOMM34, RGS7, NCKAP1, CFL2, C1GALT1, PCDHGA11, GOLT1A, KCNA10, CCT2,
LRTM2, KPNA4, OTOF, HNRNPU, RBPMS, TCAF2, NIPAL4, RBFOX1, FRMD6, DBT, KRTAP3-2, SPATA17, ARHGAP29, SCN9A, MB21D2, CERS3, HNF4G, ISCU, REG3G, ZNF420, S100A12, PA2G4, CLINT1, DNAJC27, EDARADD,
GREB1, CRCT1, NPY, NEFL, MEP1A, WDSUB1, RNLS, ZNF765, OSBP, KLHL42, PNKD, RGS13, MRO, CARD6, OBI1, TPBG, SLC9A4, UBE2NL, FPR2, ACIN1, PRPF39, COPS5, ZNF616, SERF1B, SPATA31D4,
LIN37, CEP112, DCDC2, IFT70B, ZNF24, SLCO5A1, ADGRA3, PABPC4L, PCDH11X, TNFSF18, CIAPIN1, HLA-DPB1, KCNRG, SYTL2, CEACAM21, SCN2A, MMRN1, ADCY10, TGIF1, KIR2DS4, C4orf36, BPGM, RAD21, ARHGEF9, NDUFA8,
CDY1B, YY2, CYLC1, SNAP29, GAR1, FLJ22184, TMEM200C, CADPS2, ATXN7L3B, CYP8B1, SIGLEC10, KCNMB2, CCL17, SPATA6, CFTR, GDAP1L1, DFFA, MBOAT4, ALAS2, CDC20, FRMPD2, ARMC8, AP1M1, MTHFD2, ZNF711,
NEB, OPRM1, RBP2, ERAS, NUP85, ZNF528, TRIM5, BACE1, IQCE, C4orf33, CNGA4, RNASE1, FCGR2A, ZNF155, CARMIL1, ABCC5, SHTN1, MMP12, BAG2, CPQ, ARPC5, KCNU1, DOP1A, C1orf122, GAB3,
OR11A1, SNX10, EPGN, YEATS2, MAP4K5, ANKUB1, RPL37, BRINP3, GABRP, TBC1D5, COMMD5, FAAH2, LRIT1, ASPM, LARP7, EVI2A, COPA, PTH, OAZ3, EFNA3, PLAAT5, EYA1, ZNF44, BEST3, DLG2,
TRPM7, RABGGTB, BMP10, OR52K1, MAEA, PCOLCE2, GPM6B, SLC10A7, DPEP1, TMEM132D, UBE3D, IMPG2, GPHN, ENGASE, AMOTL1, AKAP6, FGL1, ZNF474, ST6GALNAC3, GNRHR, SLC12A1, UGT3A1, LIPJ, MYL1, PARK7,
TGIF2LY, PTGES, ART4, CPEB4, IL18RAP, KCNH1, PPP1R9A, FAM9A, KDM5D, SAMD9L, DBF4, TRDMT1, CRYGS, KTI12, GUCA1A, TXLNGY, LARP1, WDPCP, KHDC1L, CYP11B1, ACSL3, CENPF, AQP2, ARRDC4, HDAC8,
PERP, SCGB1D4, ZNF304, CEP164, KCNN2, PKIB, KLRD1, DHX33, CIAO2A, ECHDC1, ZNF491, C1QTNF7, ZNRF4, BTBD9, UBL7, ERMP1, KLHL32, RPAP3, DNAI7, SEPTIN7, PCDH15, TUBB

Gene list: GATA6 (human)
